Phenotype: enhanced megakaryocyte emperipolesis
Species: Mus musculus
Database: Mouse Genome Informatics, Mammalian Phenotype annotations of single-gene genotypes
Description: an increase in the process by which a a megakaryocyte is penetrated by another living cell
Identifier: MP:0020399
Parent terms: is a abnormal megakaryocyte emperipolesis

Genes whose perturbation gives this phenotype (4):
- Dcc (DCC netrin 1 receptor): Dcc<Tg(H2-Kb-Jak2*V617F)1Shmd>/Dcc<+> PMID:18033315
- Jak2 (Janus kinase 2): Jak2<tm1.2Ble>/Jak2<+> PMID:20541703
- Nbeal2 (neurobeachin-like 2): Nbeal2<tm1Lex>/Nbeal2<tm1Lex> PMID:23863626; Nbeal2<gps>/Nbeal2<gps> PMID:26950939
- Nfe2 (nuclear factor, erythroid derived 2): Nfe2<tm1Sho>/Nfe2<tm1Sho> PMID:7774011
